Organism: Homo sapiens
Source: Harmonizome dataset Pathway Commons Protein-Protein Interactions
Set type: interacting protein
Association: protein-protein associations from low-throughput or high-throughput protein-protein interaction data
Measurement: association by data aggregation

Genes (8):
- F2 (coagulation factor II, thrombin)
- PF4 (platelet factor 4)
- PROC (protein C, inactivator of coagulation factors Va and VIIIa)
- PROCR (protein C receptor)
- PSENEN (presenilin enhancer, gamma-secretase subunit)
- SERPINA5 (serpin family A member 5)
- SERPINE1 (serpin family E member 1)
- VTN (vitronectin)

Gene list: THBD
thrombomodulin. The protein encoded by this intronless gene is an endothelial-specific type I membrane receptor that binds thrombin. This binding results in the activation of protein C, which degrades clotting factors Va and VIIIa and reduces the amount of thrombin generated. Mutations in this gene are a cause of thromboembolic disease, also known as inherited thrombophilia. [provided by RefSeq, Jul 2008] (NCBI Entrez Gene Database, 7056)
Link: http://www.ncbi.nlm.nih.gov/gene/7056
